Gene list: Hydrolysis of LPC
Species: Homo sapiens
Database: Harmonizome dataset Reactome Pathways
Link: http://www.reactome.org/PathwayBrowser/#/R-HSA-1483115
Set type: pathway
Association: protein-pathway associations from curated pathways
Measurement: association by literature curation

Genes (8):
GPCPD1, PLA2G4A, PLA2G4B, PLA2G4C, PLA2G4D, PLA2G4E, PLA2G4F, PLBD1
